Time to correctly identify matches 20023 raw
Homo sapiens, Enrichr library UK Biobank GWAS v1

Set type: genes mapped to variants associated with a trait
Resource: https://www.ukbiobank.ac.uk/tag/gwas/

Genes (45):
- APC (APC regulator of Wnt signaling pathway)
- ARID5B (AT-rich interaction domain 5B)
- ARL17A (ARF like GTPase 17A)
- ARL17B (ARF like GTPase 17B)
- ATG13 (autophagy related 13)
- ATXN2 (ataxin 2)
- BCL11A (BCL11 transcription factor A)
- CAMKMT (calmodulin-lysine N-methyltransferase)
- CDH7 (cadherin 7)
- CSMD1 (CUB and Sushi multiple domains 1)
- DDN (dendrin)
- DNAI4 (dynein axonemal intermediate chain 4)
- DPP4 (dipeptidyl peptidase 4)
- ESYT2 (extended synaptotagmin 2)
- FOXO3 (forkhead box O3)
- GATB (glutamyl-tRNA amidotransferase subunit B)
- KIAA1328 (KIAA1328)
- KIF27 (kinesin family member 27)
- LRRC37A2 (leucine rich repeat containing 37 member A2)
- MAPT (microtubule associated protein tau)
- MCTP1 (multiple C2 and transmembrane domain containing 1)
- METTL15 (methyltransferase 15, mitochondrial 12S rRNA N4-cytidine)
- MMS22L (MMS22 like, DNA repair protein)
- N4BP2 (NEDD4 binding protein 2)
- NIM1K (NIM1 serine/threonine protein kinase)
- OLA1 (Obg like ATPase 1)
- PCDH17 (protocadherin 17)
- PFDN1 (prefoldin subunit 1)
- PLCL1 (phospholipase C like 1 (inactive))
- PM20D1 (peptidase M20 domain containing 1)
- PRDM11 (PR/SET domain 11)
- PTH1R (parathyroid hormone 1 receptor)
- PTPN11 (protein tyrosine phosphatase non-receptor type 11)
- PURB (purine rich element binding protein B)
- RORB (RAR related orphan receptor B)
- SAMD3 (sterile alpha motif domain containing 3)
- SEMA6D (semaphorin 6D)
- SPATS2L (spermatogenesis associated serine rich 2 like)
- ST3GAL3 (ST3 beta-galactoside alpha-2,3-sialyltransferase 3)
- TMEM182 (transmembrane protein 182)
- TMEM229A (transmembrane protein 229A)
- TNIK (TRAF2 and NCK interacting kinase)
- UBE2E2 (ubiquitin conjugating enzyme E2 E2)
- UST (uronyl 2-sulfotransferase)
- YWHAE (tyrosine 3-monooxygenase/tryptophan 5-monooxygenase activation protein epsilon)
